Organism: Mus musculus
Source: miEAA, miRTarBase mature

microRNAs (15):
- mmu-miR-3089-5p
- mmu-miR-1199-5p
- mmu-miR-709
- mmu-miR-292a-5p
- mmu-miR-876-5p
- mmu-miR-101c
- mmu-miR-10b-5p
- mmu-miR-201-5p
- mmu-miR-298-5p
- mmu-miR-339-5p
- mmu-miR-804
- mmu-miR-290a-5p
- mmu-miR-1195
- mmu-miR-10a-5p
- mmu-miR-706

microRNA set: Mcm5
